Psalmopoeus cambridgei: curated Gene Ontology annotations
Source: UniProt-GOA
Evidence codes: EXP inferred from experiment; IPI physical interaction

extracellular region (cellular component, GO:0005576)
- P0C244 (Tau/kappa-theraphotoxin-Pc1a): located in, EXP PMID:17093448
- P0C246 (Tau-theraphotoxin-Pc1c): located in, EXP PMID:17093448
- P0C201 (U1-theraphotoxin-Pc1a): located in, EXP PMID:15304333
- P60514 (Psalmotoxin-1): located in, EXP PMID:10829030
- P0C245 (Tau-theraphotoxin-Pc1b): located in, EXP PMID:17093448

protein binding (molecular function, GO:0005515)
- P60514: enables, IPI with UniProtKB:Q1XA76 PMID:22842900
